sympathetic neuron projection extension
Canis lupus familiaris, Gene Ontology annotations

Long distance growth of a single sympathetic neuron projection involved in cellular development. A neuron projection is a prolongation or process extending from a nerve cell, e.g. an axon or dendrite.

Identifier: GO:0097490
Synonyms: sympathetic neuron process extension; sympathetic neuron protrusion extension; sympathetic neuronal cell projection extension
Parent terms: is a neuron projection extension
Aspect: biological process
Evidence codes: IEA electronic annotation

Genes annotated directly (2):
- NRP2 (neuropilin 2): involved in, IEA
- SEMA3F (semaphorin 3F): involved in, IEA
